Gene list: PSN1
Species: Homo sapiens
Database: Harmonizome dataset COSMIC Cell Line Gene CNV Profiles
Description: Human pancreatic adenocarcinoma cell line. (BRENDA Tissue and Enzyme Source Ontology, BTO_0005179)
Set type: cell line
Association: gene-cell line associations by copy number variation of gene across cell lines
Measurement: copy number variation by microarray

High copy number (9):
MIR1206, MIR1207, MIR1205, LINC02912, CCAT1, MIR4302, KRAS, MIR1204, PVT1

Low copy number (5):
LINC00558 MIR1297 MIR5007 ELAC1 SMAD4
